Organism: Caenorhabditis elegans
Source: WormBase phenotype annotations

Genes whose perturbation gives this phenotype (44):
- acdh-3 (Short/branched chain specific acyl-CoA dehydrogenase, mitochondrial): (RNAi) WBPaper00040287
- aip-1 (AN1-type domain-containing protein): (RNAi) WBPaper00040287
- apm-1 (MHD domain-containing protein): (RNAi) WBPaper00040287
- asp-3 (Aspartic protease 3): (RNAi) WBPaper00040287
- B0041.5 (Solute carrier family 35 member F5): (RNAi) WBPaper00040287
- B0041.8 (Plus3 domain-containing protein): (RNAi) WBPaper00040287
- cah-3 (Putative carbonic anhydrase 3): (RNAi) WBPaper00040287
- ceh-88 (Homeobox domain-containing protein): (RNAi) WBPaper00040287
- dif-1 (Protein dif-1): (RNAi) WBPaper00040287
- dsc-4 (Microsomal triglyceride transfer protein homolog): (RNAi) WBPaper00040287
- eak-7 (MTOR-associated protein MEAK7): (RNAi) WBPaper00040287
- elo-2 (Long chain fatty acid elongase 2): (RNAi) WBPaper00040287
- elt-2 (Transcription factor elt-2): (RNAi) WBPaper00040287
- F28D1.13 (ncRNA): (RNAi) WBPaper00040287
- F54C9.7 (uncharacterized protein): (RNAi) WBPaper00040287
- F56C9.3 (Cation efflux protein cytoplasmic domain-containing protein): (RNAi) WBPaper00040287
- hda-1 (Histone deacetylase 1): (RNAi) WBPaper00040287
- hil-3 (Histone H1.3): (RNAi) WBPaper00040287
- lipl-5 (Lipase lipl-5): (RNAi) WBPaper00040287
- lmp-1 (LAMP family protein lmp-1): (RNAi) WBPaper00040287
- ltah-1.2 (Peptidase M1 leukotriene A4 hydrolase/aminopeptidase C-terminal domain-containing protein): (RNAi) WBPaper00040287
- lys-1 (Lysozyme-like protein 1): (RNAi) WBPaper00040287
- lys-7 (Lysozyme-like protein 7): (RNAi) WBPaper00040287
- mif-3 (MIF-like protein mif-3): (RNAi) WBPaper00040287
- mtl-2 (Metallothionein-2): (RNAi) WBPaper00040287
- nhx-2 (Na(+)/H(+) exchanger protein 2): (RNAi) WBPaper00040287
- nlp-3 (Neuropeptide-Like Protein): (RNAi) WBPaper00040287
- nspg-6 (DUF19 domain-containing protein): (RNAi) WBPaper00040287
- pabp-2 (RRM domain-containing protein): (RNAi) WBPaper00040287
- pck-2 (Phosphoenolpyruvate carboxykinase): (RNAi) WBPaper00040287
- pept-1 (Peptide transporter family 1): (RNAi) WBPaper00040287
- pes-9 (Peptidase M20 dimerization domain-containing protein): (RNAi) WBPaper00040287
- rab-1 (RAB family): (RNAi) WBPaper00040287
- rict-1 (RICTOR_N domain-containing protein;Rapamycin-insensitive companion of mTOR domain-containing protein): (RNAi) WBPaper00040287
- rpl-9 (Large ribosomal subunit protein uL6): (RNAi) WBPaper00040287
- rps-14 (Small ribosomal subunit protein uS11): (RNAi) WBPaper00040287
- rps-17 (Small ribosomal subunit protein eS17): (RNAi) WBPaper00040287
- rps-23 (Small ribosomal subunit protein uS12): (RNAi) WBPaper00040287
- sft-4 (Surfeit locus protein 4 homolog): (RNAi) WBPaper00040287
- skr-3 (Skp1-related protein): (RNAi) WBPaper00040287
- spin-1 (Major facilitator superfamily (MFS) profile domain-containing protein): (RNAi) WBPaper00040287
- spl-1 (Sphingosine-1-phosphate lyase): (RNAi) WBPaper00040287
- T08G5.1 (Titin): (RNAi) WBPaper00040287
- ugt-61 (UDP-glucuronosyltransferase): (RNAi) WBPaper00040287

Phenotype: peptide uptake by intestinal cell decreased
Animals exhibit a decrease in the degree to which an intestinal cell is able to uptake peptides (for example, di- or tripeptides) from the intestinal lumen, compared to control animals.
Identifier: WBPhenotype:0002082
Parent terms: is a peptide uptake by intestinal cell variant
